double-strand/single-strand DNA junction binding
Schizosaccharomyces pombe, Gene Ontology annotations

Binding to a DNA segment that contains double-stranded DNA flanked by a region of single-stranded DNA.

Identifier: GO:0000406
Parent terms: is a DNA secondary structure binding
Aspect: molecular function
Evidence codes: IDA direct assay; ISO sequence orthology

Genes annotated directly (3):
- msh2 (DNA mismatch repair protein): enables, ISO
- ctp1 (CtIP family endonuclease): enables, IDA PMID:25580577
- msh3 (DNA mismatch repair protein): enables, ISO
